FAM66C (family with sequence similarity 66 member C)
Homo sapiens, LncTarD

Positively regulated targets (1):
- KCND2 (potassium voltage-gated channel subfamily D member 2): Intrahepatic cholangiocarcinoma, ceRNA(miR-23b-3p), cancer progression(+);glycolysis(+); PMID 34418280
